Gene list: Hereditary persistence of fetal hemoglobin-beta-thalassemia syndrome ORPHA:46532
Species: Homo sapiens
Database: Enrichr library Orphanet Augmented 2021
Set type: genes associated with a disease
Resource: http://www.orphadata.org/

Genes (100):
- GP9 (glycoprotein IX platelet)
- DEFA1 (defensin alpha 1)
- CR1 (complement C3b/C4b receptor 1 (Knops blood group))
- ACRBP (acrosin binding protein)
- DEFA1B (defensin alpha 1B)
- PROK2 (prokineticin 2)
- SIGLEC5 (sialic acid binding Ig like lectin 5)
- GFI1B (growth factor independent 1B transcriptional repressor)
- S100A12 (S100 calcium binding protein A12)
- OR2W3 (olfactory receptor family 2 subfamily W member 3)
- CSF3R (colony stimulating factor 3 receptor)
- CXCR2 (C-X-C motif chemokine receptor 2)
- GATA1 (GATA binding protein 1)
- P2RX1 (purinergic receptor P2X 1)
- RNASE2 (ribonuclease A family member 2)
- IL18RAP (interleukin 18 receptor accessory protein)
- CEACAM4 (CEA cell adhesion molecule 4)
- MCEMP1 (mast cell expressed membrane protein 1)
- RHAG (Rh associated glycoprotein)
- GRAP2 (GRB2 related adaptor protein 2)
- IFIT1B (interferon induced protein with tetratricopeptide repeats 1B)
- DEFA4 (defensin alpha 4)
- ALAS2 (5'-aminolevulinate synthase 2)
- SOFU1 (sperm-oocyte fusion factor 1)
- LY6G6F (lymphocyte antigen 6 family member G6F)
- DEFA3 (defensin alpha 3)
- GYPA (glycophorin A (MNS blood group))
- SLFN14 (schlafen family member 14)
- HBQ1 (hemoglobin subunit theta 1)
- CLEC12A (C-type lectin domain family 12 member A)
- CXCR1 (C-X-C motif chemokine receptor 1)
- PRAM1 (PML-RARA regulated adaptor molecule 1)
- SPI1 (Spi-1 proto-oncogene)
- ADGRE3 (adhesion G protein-coupled receptor E3)
- CEACAM3 (CEA cell adhesion molecule 3)
- AHSP (alpha hemoglobin stabilizing protein)
- P2RY13 (purinergic receptor P2Y13)
- HBD (hemoglobin subunit delta)
- HBA2 (hemoglobin subunit alpha 2)
- FPR1 (formyl peptide receptor 1)
- GYPB (glycophorin B (MNS blood group))
- ADGRG3 (adhesion G protein-coupled receptor G3)
- HBG2 (hemoglobin subunit gamma 2)
- RASGRP4 (RAS guanyl releasing protein 4)
- LRRC25 (leucine rich repeat containing 25)
- CMTM2 (CKLF like MARVEL transmembrane domain containing 2)
- TREML1 (triggering receptor expressed on myeloid cells like 1)
- SLC4A1 (solute carrier family 4 member 1 (Diego blood group))
- TRIM58 (tripartite motif containing 58)
- AQP10 (aquaporin 10)
- LILRA2 (leukocyte immunoglobulin like receptor A2)
- TRIM10 (tripartite motif containing 10)
- KLF1 (KLF transcription factor 1)
- TAL1 (TAL bHLH transcription factor 1, erythroid differentiation factor)
- HBA1 (hemoglobin subunit alpha 1)
- SLC25A37 (solute carrier family 25 member 37)
- CFP (complement factor properdin)
- HBM (hemoglobin subunit mu)
- PADI4 (peptidyl arginine deiminase 4)
- HBZ (hemoglobin subunit zeta)
- CXCR2P1 (C-X-C motif chemokine receptor 2 pseudogene 1)
- SPTA1 (spectrin alpha, erythrocytic 1)
- PGLYRP1 (peptidoglycan recognition protein 1)
- TUBB1 (tubulin beta 1 class VI)
- MYL4 (myosin light chain 4)
- HEMGN (hemogen)
- EPB42 (erythrocyte membrane protein band 4.2)
- ITGA2B (integrin subunit alpha 2b)
- PHOSPHO1 (phosphoethanolamine/phosphocholine phosphatase 1)
- MS4A3 (membrane spanning 4-domains A3)
- LILRA1 (leukocyte immunoglobulin like receptor A1)
- FCGR2A (Fc gamma receptor IIa)
- MPIG6B (megakaryocyte and platelet inhibitory receptor G6b)
- RGS18 (regulator of G protein signaling 18)
- CR1L (complement C3b/C4b receptor 1 like)
- RETN (resistin)
- TREML2 (triggering receptor expressed on myeloid cells like 2)
- AC104389
- HBBP1 (hemoglobin subunit beta pseudogene 1)
- CLEC1B (C-type lectin domain family 1 member B)
- HBG1 (hemoglobin subunit gamma 1)
- CLC (Charcot-Leyden crystal galectin)
- KEL (Kell metallo-endopeptidase (Kell blood group))
- FCGR3B (Fc gamma receptor IIIb)
- FPR2 (formyl peptide receptor 2)
- C3orf86P (chromosome 3 open reading frame 86, pseudogene)
- MNDA (myeloid cell nuclear differentiation antigen)
- PPBP (pro-platelet basic protein)
- DPEP2 (dipeptidase 2)
- LGALS12 (galectin 12)
- C11orf21 (chromosome 11 open reading frame 21)
- HBB (hemoglobin subunit beta)
- FBXO7 (F-box protein 7)
- BTK (Bruton tyrosine kinase)
- TSPAN32 (tetraspanin 32)
- NFE2 (nuclear factor, erythroid 2)
- PF4 (platelet factor 4)
- LYL1 (LYL1 basic helix-loop-helix family member)
- FCN1 (ficolin 1)
- CA1 (carbonic anhydrase 1)
